Organism: Homo sapiens
Source: Harmonizome dataset COSMIC Cell Line Gene Mutation Profiles
Set type: cell line
Association: gene-cell line associations by mutation of gene in cell line
Measurement: gene mutation by data aggregation

Genes (1486):
DRGX, LMO4, IGF1R, EXT1, PAK3, PTBP3, PCDHA10, XKR6, PARP6, PCCA, ASIC4, SYT6, TSHZ3, WNK1, GIT2, TOX, ANO4, SERBP1, ATF2, KIAA1958, PCDHA2, CSNK1A1, MARCHF11, TMEM47, ARID5B,
RSBN1, NXPH3, FNBP1L, PCDHA1, GJC1, SLC4A7, ELOVL6, RNF14, BTBD10, UBE2V2, SKI, RTL9, WDR7, MACO1, BICD1, PORCN, NRCAM, WAC, KLF9, ASCC3, PRKCB, RBFOX2, TRIM24, MGA, CILP,
NDST4, ABTB3, YTHDF3, PAX5, QKI, SUV39H2, ZSCAN5DP, MYO3B, MSL1, TCF20, KCNH2, HPSE2, CDH6, LUC7L2, FOXA1, NCDN, CUL1, USP34, NRN1, TNRC6A, ZCCHC2, RCOR3, RAPGEF1, TULP4, ZNF513,
NNAT, NFATC2, HOXC5, FRMPD3, OSBPL9, SCN8A, VRTN, ANKRD17, ZCCHC3, BIRC6, MSANTD2, POLA1, DDAH2, ID2, KIF3B, GCC2, ADAMTS6, ITIH1, OMG, AMBRA1, PTPN2, DCAF1, SLC35G1, LDB2, MUC21,
ZNF384, EP400, CLINT1, MYSM1, ABCC5, TMCO4, KRT26, ASPH, TTBK2, EIF1, RBMX, GPR173, JADE1, TBCD, HOXB5, FGF16, RHOB, SAMD15, CLCA2, RBM12, TIAL1, SRRM4, COBL, DENND1A, FUT6,
WNT7A, SNX27, RFX3, ZNF608, ODF2, CCAR1, MECP2, MED12, CDK2, CDV3, KCNA2, CRNKL1, TRMT2B, KAT6A, SPEG, SLITRK1, AHCYL1, BCL11A, TRA2A, PCDHA5, CPEB3, AUTS2, APOL5, TMEM60, TAF9,
HECTD1, TMEM164, PANK1, GNE, SOS1, DLGAP4, TOX4, VCPIP1, L3MBTL1, WNT3, LRP6, EIF2AK4, TENM1, CCHCR1, HSPA2, ADAMTS1, MIPOL1, MEFV, MED25, PPM1E, NTRK3, HOXC12, CMKLR1, GALNT13, DACH2,
ETV1, RELCH, PABPC4, BARHL1, ARID4B, DUXA, SNRNP25, NXPH4, EDA, GAPVD1, GPR162, CHST9, ARGLU1, EBF1, KCNH1, NPEPPS, RIMBP3, TENM2, KBTBD8, BTBD7, DKC1, LUC7L3, MTF2, HIVEP3, DNAH6,
TSC22D2, IL1RAPL1, CFL2, IRX3, PDXK, SOBP, ENDOU, BCL9, AP3B1, GADD45A, CDAN1, SRGAP2, CERT1, PFKFB2, MARCHF1, ABL2, SEC61A2, SLC20A1, ZNF532, DYNC1H1, KCNH7, FGF14, VWC2L, HOXA11, TTN,
FUT3, FRS2, TIPARP, ZCCHC8, HOXC9, ELP4, GRIA1, HOXD9, DDX5, TBR1, CCNT1, MEST, TMPO, RAB39B, PAK5, RPGRIP1L, FOXB1, KCNJ9, BCL2, FAM193B, OTUD7B, DNAJC16, RNF11, EFNA5, KANSL1,
IFT54, PRDM10, CPEB1, RBFOX1, YAP1, FKBP1B, CRTC3, DOCK11, PMVK, INO80D, KDM6A, HMGB1, TMEM144, ERBIN, COPS2, SOX12, FAM199X, TRIM2, SRSF11, MYOM1, KMT2A, PHLDB2, ARPP21, NRXN1, KBTBD2,
MEGF9, LRP4, RNF113A, WTAP, DPY19L1, PLIN4, CBLL1, PZP, NAV1, CWC25, FLG, SYTL4, CDCA2, GPM6B, RIT1, CAMK2N2, APOB, PSMD2, HNRNPH3, SREK1, HELLS, OLA1, RPRD1B, HAO1, KLHL10,
PCDHA11, SMG8, KIDINS220, SYNCRIP, PRICKLE2, ADAMTSL1, NSD1, KDM2A, PCDHAC1, LRPPRC, KRT10, MEIS2, MAP3K20, KCNC1, ZFC3H1, APH1A, MYH3, CHD3, WWC2, EOMES, SHISA6, URB2, UBB, CLK3, REPS2,
SMG6, UGGT1, PKP4, MBP, CASZ1, ZBTB2, MYH2, UPF2, KMT2E, LAMA2, CELSR3, KCNA1, KMT5B, DIAPH3, TCERG1, PCDHGB2, OAZ2, PCLO, EEF2, SCUBE2, FOXO3, RPL15, NR1D1, SAMD4A, UBR5,
OR10Q1, PKN2, FOXJ3, UBE2QL1, KCNG3, HOXA9, ZC3H12A, ZNF281, YY1, RAD54L2, MAGI2, GABBR1, GEN1, KIF1B, KLHDC10, HDAC8, DCUN1D1, HSP90AA1, KTN1, ZNF710, MAMLD1, DPF3, PROX2, RBFA, LRRK1,
LIN54, PRPF3, BRINP2, CDON, H2AC25, HOXB4, CDK13, POU4F2, HOXC11, TAS1R3, PCDHA9, KAT7, UGT2A1, NCOA6, SPATS2L, CITED2, KLHL7, TOPORS, ALOX15, MEX3A, DPP4, GDF6, KIF1A, CPSF4, DLX6,
ZNF655, NFIL3, PALS2, HNRNPC, MEF2C, UBE2H, PPP1CC, CHRM5, CXXC5, CSPP1, QTMAN, C1QTNF9B, UNC80, TNFRSF21, LINGO1, NR2F1, PURA, CLTC, RUNX2, MSL2, CELF3, BICC1, TEAD1, LRRC63, SHTN1,
IKZF4, IQCH, SOX21, UBN2, ACTC1, MAFB, GPR52, PARP8, GNB5, ZFP91, NIPBL, TIMM8A, CHN1, FSBP, UBE2L3, CACNA1H, YWHAZ, POGZ, SP6, MIOS, CNBP, PFN2, ZFX, TENT4B, PTCHD1,
ENOX1, ZIC2, ZIC5, HOXD10, PLEKHG3, SLC5A3, CEP120, CASR, SP4, SEC22A, SRPK1, SOX5, SCMH1, IL1RAP, HOXB2, ARHGEF9, ASPRV1, NALF2, SP3, FBXO38, RETREG2, KANSL3, C2CD5, DENND2C, FOXD2,
NRXN2, KCNMA1, IGSF9B, SLC44A1, CLSPN, NTNG1, PTCH2, PKD1L1, HNRNPH1, CPSF6, SRSF1, MMP16, FAM120C, AFF2, FUS, PIGA, PCDHAC2, RIDA, FAM53C, UBAP2L, MAPK6, TJP1, PCDH7, PSMB7, CHD6,
ADRA1B, SH3KBP1, INHBA, PPIP5K1, UBE2Z, PHF12, AP1G1, EIF4G3, DMTF1, PURG, USP5, VWDE, PCYT1B, MSI2, IGSF3, CEBPB, HELZ2, MYH7, FBXO11, ADGRB3, SCAMP5, IDE, RNF130, OC90, DOCK4,
GAPDH, MAMSTR, ZEB2, ATP8A1, PCDH11Y, UGT1A8, SLFN12L, DDN, ATOSA, LHFPL4, TNRC6C, ZFHX3, NALF1, VAV3, CHTOP, NFIB, RANBP9, SMARCA2, SNX18, PSME4, PRKAB1, GK, IKZF5, FYN, ARHGAP5,
DOT1L, ARID1B, ARMCX3, PCDHA13, IL1RAPL2, THAP2, SIAH3, TSPAN5, EED, ADGRL3, NKAIN2, TLN2, CLASP2, RALGAPA1, ST8SIA4, VTI1A, NKX2-1, VIRMA, FAF1, EIF5A, MBNL1, SMC1A, BEND5, EPHA5, CALU,
TCF3, GRM7, ZC3H12C, HSPB2, H4C9, ZNF644, PUM1, PCSK5, RBBP7, PKD1L2, SCML2, DYRK1A, SYNGAP1, ST8SIA3, ANKHD1, MDM4, MAP2K4, PTCH1, ADGRV1, ACSL4, MAZ, TAF1, ATXN7L1, PPP2R2C, LRRC17,
GRIA3, RHBG, MSH5, FHL1, ARL8A, TLX3, PIK3CA, ROBO1, MORF4L1, PKNOX2, POU3F1, FZD2, CREB1, TRPM3, NEO1, ARF6, CLCN6, TRPC7, ELAVL4, CTNNA2, PTPRZ1, BRD8, REV3L, SLC35E3, OGA,
ASTN2, RAB1A, SETD5, NPTN, TRMT10A, AMMECR1, MED1, SNRPA1, ATP11C, PBLD, MYLK, MED13L, ZNF335, HRH1, GDAP1L1, FREM3, TANC2, PCF11, CELF2, MIEF1, KLHL25, FAM13B, MBTD1, CHD4, RALA,
XKRX, SUGP1, ISL1, TUBA1A, SLITRK2, DDX39B, FASTKD4, PHC3, DGCR8, FGFR1, PMP2, CTTNBP2, ZNRF3, WNK2, NUFIP2, ATOSB, MID2, PCDHA3, KRAS, VPS54, ZNF609, TRPS1, BCL9L, ZMYND8, ADAMTSL2,
NRG2, HOXD3, PCDH17, ARHGAP12, SMAD2, OLFM1, SF1, RELL2, GLI3, KLHL5, ARID2, EPHA7, PANX2, R3HCC1, EHBP1, FZD1, NRBF2, BTG1, PTCHD4, ZNF141, IMPDH2, PELI1, FAM78B, RASAL2, SEMA6D,
RXRB, PBRM1, FIBCD1, NBPF14, KIF13A, CNTN4, PTPN11, TNRC6B, CNNM2, ZNF875, PDE10A, NFIA, VEZF1, RGS7BP, TM2D1, RBM14, UNC5C, MAF, DENND2B, RALGAPB, SLITRK5, EGR3, RBM15, MAPKAP1, TUBA1C,
POM121, KDM3B, KCNJ3, NSD2, RIMS1, ZZEF1, LRP8, SOX30, KCTD12, EPB41L3, RBM27, BLZF1, TUBA1B, SPIN1, ADCY2, YTHDF2, KCNA7, MATR3, RNF103, TUBB4B, ATG13, RAP2C, ATRX, PCDHA8, TBX15,
GRIK3, IRF2BPL, CDK5R2, BCL7C, HOXB9, HABP2, NRBP1, HERC4, MDGA2, ZSWIM5, PANK2, TTC39C, PHOX2B, GALNT1, NR2F2, CHRNA2, FUBP1, PLP1, CXXC4, SCRT2, NLK, GRIA2, IGF2R, SLC8A3, HNRNPDL,
NPAS2, GRM8, STRBP, DLGAP1, TWIST1, EFNB3, SNAP25, H6PD, PTPRS, JAG1, PCDH9, HOXA10, WHRN, IFIH1, CACNA1D, FOXP2, CCDC6, SLC9A6, ENSA, BRD1, PDP1, ATXN2L, ATP10D, MAGI1, PAM,
PLCB4, COL6A1, DLX1, RARA, SCAI, KSR2, EMX2, SMARCE1, SEMG1, RAP2A, TWIST2, SNX2, ABI1, HS6ST2, PBX3, KCNA4, POU6F2, SMG1, KDM5A, CDC5L, HOXA3, LRRTM1, AXIN2, ZNF462, BLTP1,
FAM120A, MAP2, EPHB1, FOSB, SATB2, TRIM8, ELF2, ENPP1, EWSR1, PTPN14, FOXG1, GNAQ, BRD10, GIGYF2, DUSP16, HLF, FZD8, KIAA0232, TAB3, PHF14, EIF5, RBM5, BSN, PIAS2, FZD7,
STXBP1, MARCHF6, MYO9A, ZNF148, FOXA2, PKHD1, BAZ2B, ZNF629, MGRN1, PALM2AKAP2, FOXQ1, APC, ESRRG, PLEKHG4B, POLR1B, AZIN1, PCNP, FXR1, ATP2B1, CNOT2, KIAA1671, SMARCC2, PDZD2, PLCB3, ARHGAP15,
HIPK3, EPN2, PCDH19, ZSWIM6, CRIM1, MTA1, SMG7, RAN, ZBTB20, EYA1, VENTX, NRG1, DAB1, LHFPL3, PTPRD, HOXD8, ARAP3, MADD, WNK3, CAPRIN1, PCDHA6, BRPF1, STRN3, LRP1B, IRX4,
LRATD1, PPP2R5E, PTEN, IKZF1, SMARCA5, PPP1R12A, DNAH3, NCOA2, PRRC2A, NCOA1, NHS, KCNMB4, HDAC9, DYNC1I1, DOCK1, YWHAQ, BRPF3, EARS2, PPP3CA, GRIN2B, SIX4, TRIM33, SH3PXD2A, ELFN2, DNAH9,
PCDHA7, TAOK1, PPARGC1A, NPAS4, ADD2, TMEM161B, WNT7B, MBNL2, VKORC1L1, ZBTB44, PLEKHA5, ZRANB1, KLF7, CAMKMT, CCNT2, SERF2, ZFP36L1, PNN, MEIS1, LHX9, SLITRK4, MACF1, ASXL1, SOX11, SCAF8,
CIRSR, YTHDC1, YBX1, PDE12, NR4A2, LCOR, ATP8B2, GRM4, KMT2D, CSTF3, DIP2B, POU3F2, ERCC6, CELF4, DTX3, FANCI, FIGN, JPH1, EIF4G2, NSFL1C, KLHL14, HAND2, CDK12, HTR7, CASD1,
THOC2, CNOT1, OFCC1, CARS2, RC3H2, FOXF2, VANGL2, NFE2L1, RIC8B, YAF2, PEX7, OGDH, POLD3, HNRNPR, ZBTB10, PCBP1, PITX2, N4BP1, CNOT6L, HES5, FGF13, CLUH, ARHGAP26, STAT5B, ZNF697,
NOVA1, H2AX, CCKAR, PRDM6, CALHM3, CREBZF, SMARCD1, FGA, TBC1D5, ZC3H14, GRIA4, NSUN5, PHF3, MTMR14, EXOC7, LRFN5, EBF3, MID1, ZSWIM8, SOX6, NR2E1, HOXA7, DECR2, ORAI1, ATP2B2,
PGK1, NFIX, KRT28, PDZD8, HPCA, LRRTM2, UBE2D3, LRRC4, CREBBP, TRIB2, BMP4, TTBK1, TMED5, HNRNPH2, HOXC8, ZNF423, CRK, CRY2, GNAS, CGGBP1, CDH2, NUP188, NF1, SNTG1, PAPOLA,
ZDHHC21, CEP170, FBLN5, PPM1A, PABIR1, SIX2, HOXA2, CCDC88A, PHF8, MYH4, ZNF268, MLLT3, FBXW2, HERC1, AXDND1, OTP, KLF5, VCL, HIPK2, ZBTB18, RAPGEF4, IKZF2, AMD1, VPS13B, ADGRB2,
RAP2B, CPSF7, LRBA, ILF3, ZFYVE9, PCK2, POU3F4, TEX10, BCOR, PAIP2, SMARCD3, CNTNAP5, ANKFN1, PRKG1, KMT2C, PRRX1, YPEL3, TNIK, SLC38A2, HOXC10, ANK2, TMEM53, RYR2, PHF10, MAPRE3,
ADGRL2, RNF149, SYT9, PTP4A1, ECPAS, DACH1, ABCA4, MTMR4, BRINP3, EXOC4, ZFYVE16, DMD, TFAP2A, DLX5, INPP5J, SPI1, THRA, ZFR, BCL11B, PPP4C, NCOR1, E2F8, DCX, PPM1B, DICER1,
GALNTL6, PLEKHA6, SCAMP2, PCDHA12, NFE2L2, SNRK, ST8SIA1, MOCOS, ANKHD1-EIF4EBP3, SACM1L, CSMD3, RET, GRIN1, EMID1, NKRF, SRSF5, CACHD1, RPS6KA3, WT1, MKRN1, CLCN3, GJB1, UNC5D, LRRC8A, RUNX1,
MED13, SRF, VGLL3, APBB1, NICN1, MEGF11, ATN1, GAN, SPTAN1, COX10, POU4F1, ATL2, RBM12B, LHX4, TBC1D8B, MBD5, ZNF106, PPP2CA, UBE3A, RFX7, INTS10, CDK5R1, SKAP2, RYBP, WDR83,
RAB14, NFAT5, MME, H2BC6, KCNK3, GLUD1, HOMER2, HOXC6, PHYHIPL, SLC8A1, ATXN2, OR51E1, NLGN3, ZBTB43, HELZ, TENT5A, ONECUT1, CNDP1, MOB1A, PROX1, MYO18A, PPP3CB, GLRA2, TRHR, RBBP6,
SLCO5A1, CHD7, HOXC4, LRIG3, VPS11, ZRANB3, NAV3, SENP1, JAG2, CACNG3, ROCK2, BNC2, KCNN2, PLAG1, ZMYND11, CCDC83, ZKSCAN3, FOXL2, ADGRG2, CASK, SFRP2, SRCIN1, HNRNPD, C1QL1, MAPK10,
KLHL29, HIPK1, TRIP12, ZBTB21, SP1, EZH2, PTK2, TMEM39A, IGF2BP1, ZNF326, WDR33, ZNF362, ZNF207, CENPB, EP300, NPR2, FGF12, RNF38, CADPS, SIX3, RRAGB, PNISR, HOXB8, SSH3, CNTFR,
SON, SLC32A1, YLPM1, FOXD3, MACROH2A1, PTPRN, MITF, GTF2E1, PDE1B, ZMIZ1, DDR1, LRIG2, PIKFYVE, INTS6, VPS35, CBFB, ADAM22, SRPK3, RHPN2, KAT5, PAXBP1, SCN1A, AKT3, TNKS, FAP,
NBEA, FOXC1, PIK3R3, KRT33A, STAG2, MLLT10, SEMA4D, PAFAH1B1, TNR, EIF4A2, HOXD11, MTDH, OTX2, SMAD7, AMMECR1L, VWA5B1, DDX42, USP7, PAPPA2, ARHGEF6, CUBN, MSTN, MRPL2, FRMPD1, PPFIA2,
TET2, SCN2A, PAQR9, ZFAND5, PPP2R5A, AGAP3, ZBTB6, FOXE1, FAM184A, ELAVL2, EPC1, TFAP2B, JMJD1C, SLTM, FAR1, DCLK1, HOXA6, ZMYM4, ZBTB26, HUWE1, MYH1, ADRB1, SLC26A6, SOX9, KLHL15,
OCRL, CHFR, GGT7, HNRNPAB, NEUROD6, BCLAF1, ING1, PCDHB6, WNT5A, LRRC7, DLD, OGT, TXNDC16, QRICH1, PHF20L1, CDC73, CSNK1G3, RBM6, NRXN3, NEB, EML2, UBE2N, XPO4, ZNF618, CADPS2,
FOXN3, UNC79, BAZ2A, HIVEP2, CHUK, RBM4B, GRIK2, MYOM2, ARMC8, NRP2, WDR20, WIPF2, NTN1, FBXO40, SEMA3F, PPP4R3B, PKD1, PRDM16, USP31, NSD3, TFAP2D, RBM4, OR14I1, BRWD3, ZFP91-CNTF,
ROM1, SIAH2, SLIT3, GCNT7, DHTKD1, CCNI, SRSF10, ZMYM2, DHX15, EVX1, UBR2, AFG1L, H1-5, DCUN1D3, ZIC3, HSPH1, ANAPC5, LSM14B, SLCO3A1, TTC3, GALNT7, AGTR2, DST, PRKD1, CDH8,
ZBTB33, ARFGEF1, SESTD1, RBX1, EPHB6, GRM5, CDK11B, APLP2, BPTF, YTHDC2, CHD8, EEF1G, PLEKHA8, PTBP2, NKX2-2, EPC2, CLN8, LGI1, GADL1, MAP3K7, CSDE1, DDX50, SCN7A, LINGO2, PAPPA,
SYN1, CACNG2, ATRNL1, MAP4K4, DSCAM, KDM6B, SFPQ, ZNF800, UPB1, PRKRA, USP3, TTYH3, SLC9A5, SOX14, DAB2IP, FMR1, USP9X, KCNQ3, OSR2, MEX3C, RPS6KC1, CEP112, MEF2A, UIMC1, BFSP2,
GGNBP2, TAF5, RIMS2, PPP6R3, LCORL, AGBL5, SOX1, SCUBE3, TBC1D12, KITLG, ZFHX4, INPP4A, CPEB4, CTNND2, PHF21A, TLE4, CNKSR2, ARID1A, FRMD5, MRTO4, KYAT3, RABGAP1L, LRRTM4, ARL4C, CNOT4,
APEX2, ETF1, GPR85, PCDHA4, PPIG, BCORL1, SATB1, EHD1, MYL6, HOXA5, KAT6B

Set: OCI-AML5
Human acute myeloid leukemia cell line; established from the peripheral blood of a 77-year-old man with acute myeloid leukemia. (BRENDA Tissue and Enzyme Source Ontology, BTO_0004621)
